# DIBUTYLDICHLOROSTANNANE

Organism: Homo sapiens
Source: DGIdb

Targets (5):
- AR (androgen receptor): DTC
- PPARD (peroxisome proliferator activated receptor delta): DTC
- NFE2L2 (NFE2 like bZIP transcription factor 2): DTC
- NR3C1 (nuclear receptor subfamily 3 group C member 1): DTC
- RXRA (retinoid X receptor alpha): DTC
